Organism: Homo sapiens
Source: miEAA, miRPathDB GO Biological process mature

microRNAs (2):
- hsa-miR-27a-3p
- hsa-miR-27b-3p

microRNA set: deadenylation-independent decapping of nuclear-transcribed mRNA
